Disease: chromosome 1q41-q42 deletion syndrome
Species: Rattus norvegicus
Database: Rat Genome Database disease ontology annotations
Description: A chromosomal deletion syndrome that has material basis in deletion of the chromosome 1q41-q42 region.
Identifier: DOID:0060412
Synonyms: 1q41-q42 microdeletion syndrome; 1q41q42 microdeletion syndrome
Parent terms: is a autosomal genetic disease; is a chromosomal deletion syndrome; is a holoprosencephaly
Child terms with annotated genes: Holoprosencephaly 10 (2)
Evidence codes: ISS sequence or structural similarity

Genes annotated directly (1):
- Tp53bp2 (tumor protein p53 binding protein, 2): ISS from MouseDO

Further genes annotated to more specific terms (2):
- Disp1 (dispatched RND transporter family member 1)
- Gli2 (GLI family zinc finger 2)
